Organism: Drosophila melanogaster
Source: GTRD 18.06 (part 1 of 2)
Method: at least one ChIP-seq meta-cluster of the factor in the promoter, -1000 to +100 bp from the transcription start site

Bound genes (5209):
128up, 14-3-3epsilon, 14-3-3zeta, 4E-T, a, a10, a6, Aasdh, Aatf, ab, ABCB7, Abcd1, Abcd3, abd-A, Abl, Abp1, abs, Ac76E, Acadvl, ACC, AcCoAS, Ace, Ack, Ack-like, Acn,
ACOX1, acs, Acsl, Acsx1R, Acsx2, Actbeta, Actn, Actn3, ACXD, Ada, Ada2a, Ada2b, Ada3, Adar, Adat1, Adck1, Adck5, ADD1, Adgf-A, Adgf-A2, AdipoR, Adk2, Adk3, Adsl, Adss,
Aduk, Ae2, Aef1, Afg3l2, aft, Afti, AGBE, AgmNAT, AGO1, Agpat1, Agpat2, Agpat3, Agpat4, Agps, agt, AIF, AIMP1, AIMP2, AIMP3, Ak3, akirin, Akr1B, Akt, AlaRS-m, Alas,
alc, Ald1, Aldh, Aldh-III, Aldh7A1, Alg-2, Alg1, Alg2, Alg3, Alg9, Alh, alien, ALiX, Alp1, Alp12, alph, alpha-Cat, alpha-Catr, alpha-Est1, alpha-Est2, alpha-Est3, alpha-Est7, alpha-Est8, alpha-Man-Ia, alpha-Man-Ib,
alpha-Man-IIa, alpha-Man-IIb, alpha-PheRS, alpha-Spec, alpha4GT1, alphaSnap, alphaTub84B, alphaTub84D, Alr, alt, amon, AMPdeam, Amph, AMPKalpha, amrt, ana, ana1, ana3, Ance, angel, Ank, anne, Ant2, AnxB11, AnxB9,
aop, aos, AOX3, ap, AP-1gamma, AP-1sigma, AP-2alpha, AP-2mu, Apc, aPKC, Apl, apolpp, APP-BP1, Appl, apt, Apt1, Aptx, AQP, Arc1, Archease, Arf1, Arf4, Arf6, ArfGAP1, ArfGAP3,
Arfip, Arfrp1, Argk1, Argk2, Arglu1, Argp, ArgRS, ArgRS-m, ari-1, ari-2, Arl1, Arl2, Arl4, Arl6IP1, Arl8, armi, Arms, Arp1, Arp10, Arp3, Arpc1, arr, Ars2, Art1, Art3,
Art7, Art8, Arts, Asator, ash1, Ask1, asl, AsnRS-m, asp, ASPP, AspRS, AspRS-m, asrij, asRNA:CR17025, asRNA:CR42547, asRNA:CR42871, asRNA:CR43159, asRNA:CR43257, asRNA:CR43425, asRNA:CR43467, asRNA:CR43481, asRNA:CR43629, asRNA:CR43730, asRNA:CR43833, asRNA:CR43957,
asRNA:CR44019, asRNA:CR44031, asRNA:CR44095, asRNA:CR44107, asRNA:CR44114, asRNA:CR44169, asRNA:CR44367, asRNA:CR44368, asRNA:CR44375, asRNA:CR44431, asRNA:CR44512, asRNA:CR44653, asRNA:CR44724, asRNA:CR44807, asRNA:CR44850, asRNA:CR44866, asRNA:CR44960, asRNA:CR44962, asRNA:CR44982, asRNA:CR44989, asRNA:CR44996, asRNA:CR45008, asRNA:CR45009, asRNA:CR45142, asRNA:CR45145,
asRNA:CR45175, asRNA:CR45281, asRNA:CR45479, asRNA:CR45481, asRNA:CR45525, asRNA:CR45612, asRNA:CR45623, asRNA:CR45828, asRNA:CR45868, asRNA:CR45874, asRNA:CR45891, asRNA:CR45925, asRNA:CR46005, asRNA:CR46070, asRNA:CR46082, asRNA:CR46093, asRNA:CR46107, asRNA:CR46262, asRNA:CR46263, ast, AstA-R1, Asx, Atac1, Atac3, Atat,
ATbp, Atet, Atf6, Atg1, Atg13, Atg18a, Atg18b, Atg2, Atg3, Atg4b, Atg5, Atg8a, Atg9, atl, atms, Atox1, ATP6AP2, ATP7, ATP8A, Atpalpha, ATPCL, ATPsynB, ATPsynbeta, ATPsynC, ATPsynD,
ATPsynE, ATPsynF, ATPsynG, Atx2, Atxn7, aurA, aus, aux, ave, Axn, Axs, Axud1, B4, B52, bab2, Bacc, bai, Baldspot, ball, bam, Bap55, Bap60, barc, bark, baz,
bbc, bbg, BBIP1, BBS1, bbx, BCAS2, Bcat, bcd, bchs, BCL7-like, bcn92, Bdbt, bdg, Bdp1, bdwf, be, BEAF-32, beag, bel, ben, Best1, Bet1, Bet3, Bet5, beta'COP,
beta-Man, beta-PheRS, beta4GalNAcTA, beta4GalNAcTB, beta4GalT7, betaCOP, betaGlu, betaTub56D, BG642312, bgcn, Bhmt, bi, bic, Bicra, bif, bigmax, Bin1, bin3, bip1, Bka, blanks, Blos1, Blos3, Blos4, blot,
blp, blw, bmm, BNIP3, bnl, boca, bocks, BOD1, Boh2, boi, bol, bon, bonsai, Boot, BORCS5, BORCS7, borr, botv, Br140, brat, Brca2, Brd8, Bre1, Brf, brk,
brm, Brms1, Bro, Brr2, Bruce, brun, brv3, bs, bsd, bsf, Bsg, bsk, BTBD9, BtbVII, btd, BthD, Btk, Btnd, btz, Bub1, Bub3, Buffy, bug, Bug22, BuGZ,
Bulli, bun, bves, bwa, Bx, Bx42, by, bys, c11.1, c12.1, c12.2, C15, C3G, CaBP1, cact, cad, Cad87A, Cadps, Caf1-105, Caf1-180, Caf1-55, CAH3, CAHbeta, cal1, CalpA,
CalpB, Calr, Cals, caly, Cam, CaMKI, CaMKII, cana, Cand1, CAP, Cap-D2, Cap-G, Caper, Capr, caps, car, CASK, casp, cathD, caup, cav, Cbl, Cbp20, Cbs, Ccdc114,
Ccdc85, CCHa1-R, Ccm3, Ccs, CCT2, CCT3, CCT4, CCT7, Ccz1, CD98hc, CDase, Cdc14, Cdc16, Cdc27, Cdc37, Cdc42, Cdc45, Cdc5, Cdc6, Cdc7, Cdep, CdGAPr, cdi, Cdk2, CDK2AP1,
Cdk7, Cdk9, cdm, Cds, CecC, ced-6, CenB1A, CenG1A, Cep135, Cep164, Cep97, Cerk, cert, cerv, Cf2, Cftr, cg, CG10011, CG10026, CG10038, CG10053, CG10055, CG10098, CG10137, CG10139,
CG10147, CG10171, CG10209, CG10214, CG10232, CG1024, CG10254, CG10265, CG10274, CG10283, CG10286, CG10321, CG10324, CG10332, CG10333, CG10336, CG10338, CG10340, CG10343, CG10347, CG10348, CG10353, CG10366, CG10375, CG10376,
CG10383, CG10395, CG10405, CG10417, CG10418, CG10428, CG10431, CG10435, CG10444, CG10445, CG10462, CG10465, CG10466, CG10470, CG10494, CG10508, CG10510, CG10512, CG10516, CG10543, CG10561, CG10565, CG10576, CG10581, CG10600,
CG10602, CG10616, CG10628, CG10631, CG10638, CG10646, CG10681, CG10731, CG10737, CG10738, CG1074, CG10747, CG10764, CG10809, CG10859, CG10863, CG10866, CG10874, CG10898, CG10903, CG1092, CG10931, CG10947, CG10948, CG10959,
CG10962, CG10973, CG11007, CG1103, CG11030, CG11035, CG1105, CG11050, CG11052, CG11076, CG11089, CG11095, CG11109, CG11123, CG11125, CG11127, CG11141, CG11151, CG1116, CG11168, CG11170, CG11180, CG11247, CG11257, CG11263,
CG11267, CG11279, CG11309, CG11333, CG11334, CG11342, CG11357, CG11360, CG11362, CG11396, CG11398, CG11409, CG11413, CG11414, CG11417, CG1142, CG11444, CG11454, CG11456, CG1146, CG11474, CG11504, CG11523, CG11537, CG11560,
CG11563, CG11583, CG11586, CG11597, CG11601, CG11608, CG1161, CG11617, CG11629, CG11638, CG11655, CG11658, CG11679, CG11686, CG11714, CG1172, CG11722, CG11737, CG11771, CG11777, CG11779, CG11788, CG11790, CG11807, CG11808,
CG11815, CG11828, CG11839, CG11857, CG11858, CG11882, CG11883, CG11885, CG11899, CG11927, CG11929, CG11961, CG11964, CG11975, CG11980, CG11983, CG11999, CG12010, CG12016, CG12024, CG12025, CG12054, CG12056, CG12065, CG12075,
CG12081, CG12084, CG12091, CG12093, CG12096, CG12104, CG12112, CG12121, CG12123, CG12128, CG12155, CG12171, CG12182, CG12194, CG12213, CG12219, CG12236, CG12237, CG1227, CG12290, CG12299, CG12325, CG1233, CG12343, CG1236,
CG12375, CG12384, CG12391, CG12395, CG12520, CG12547, CG12560, CG12608, CG12617, CG12643, CG12698, CG12702, CG1271, CG12713, CG12728, CG12773, CG12783, CG12795, CG12818, CG12848, CG12849, CG12851, CG12863, CG12895, CG12909,
CG12929, CG12935, CG12974, CG12986, CG13001, CG13004, CG13005, CG1307, CG13077, CG13086, CG13088, CG13096, CG13097, CG1316, CG13177, CG13185, CG13192, CG13204, CG13220, CG13252, CG13284, CG13295, CG13319, CG13321, CG13326,
CG13334, CG13339, CG13344, CG13380, CG13390, CG13392, CG13430, CG1344, CG13484, CG13501, CG13531, CG1354, CG13560, CG13585, CG13599, CG1360, CG13609, CG13623, CG13630, CG13631, CG13667, CG13689, CG13690, CG13692, CG13698,
CG13707, CG1371, CG13766, CG13771, CG13775, CG13784, CG13806, CG13807, CG13850, CG13868, CG13896, CG13912, CG13917, CG13926, CG13970, CG14036, CG14043, CG14053, CG14074, CG14079, CG14085, CG14100, CG14104, CG14130, CG14135,
CG1416, CG14182, CG14186, CG14194, CG14200, CG14207, CG14220, CG14223, CG14230, CG14232, CG14244, CG14252, CG14253, CG14273, CG14292, CG14294, CG14312, CG14314, CG14321, CG14322, CG14339, CG14408, CG14411, CG14414, CG14434,
CG14435, CG14440, CG14441, CG14442, CG14451, CG14464, CG14478, CG14502, CG14545, CG14561, CG14610, CG14621, CG14629, CG14630, CG14635, CG14641, CG14645, CG14647, CG14650, CG14657, CG14664, CG14683, CG14696, CG14710, CG14712,
CG14715, CG14721, CG14757, CG14762, CG14795, CG14803, CG14805, CG14810, CG14817, CG1486, CG14860, CG14864, CG14883, CG14903, CG14907, CG1492, CG14966, CG14971, CG14982, CG14985, CG14990, CG14995, CG15012, CG15019, CG15025,
CG15082, CG15083, CG15097, CG15098, CG15099, CG15111, CG15117, CG15118, CG15120, CG15160, CG15208, CG15279, CG1532, CG15356, CG15362, CG15375, CG15386, CG15390, CG1542, CG15432, CG15435, CG15443, CG15445, CG15465, CG15514,
CG15517, CG15525, CG15528, CG15533, CG15535, CG15536, CG15561, CG15601, CG15611, CG15695, CG1571, CG15715, CG15717, CG15739, CG15743, CG15747, CG1575, CG15771, CG15814, CG1582, CG15877, CG15891, CG15892, CG15916, CG15930,
CG1607, CG1622, CG1628, CG1635, CG1637, CG1640, CG1648, CG1662, CG1663, CG16700, CG1671, CG16711, CG16717, CG16753, CG1677, CG16779, CG16787, CG16865, CG16868, CG16888, CG16890, CG16896, CG16903, CG16935, CG1695,
CG16953, CG16972, CG16986, CG16989, CG17002, CG17019, CG17065, CG17068, CG17078, CG17110, CG17141, CG17187, CG17202, CG17207, CG17219, CG17224, CG17230, CG17233, CG17249, CG17264, CG17271, CG17294, CG17327, CG17328, CG17343,
CG1738, CG17385, CG17486, CG17490, CG17493, CG1750, CG17508, CG17528, CG17544, CG17562, CG17568, CG17574, CG17597, CG17612, CG17625, CG1764, CG17646, CG17648, CG17658, CG17660, CG17681, CG17683, CG17712, CG17721, CG17726,
CG17734, CG17746, CG17754, CG17768, CG17776, CG17807, CG17816, CG17834, CG17841, CG17855, CG17883, CG17977, CG18011, CG18048, CG18081, CG1812, CG18135, CG18170, CG18213, CG18259, CG18262, CG18273, CG18428, CG18508, CG18528,
CG18549, CG18659, CG18661, CG18766, CG18809, CG18870, CG1896, CG1907, CG1910, CG1943, CG1951, CG1965, CG1971, CG1998, CG2003, CG2006, CG2017, CG2059, CG2100, CG2116, CG2126, CG2129, CG2162, CG2182, CG2200,
CG2202, CG2217, CG2218, CG2224, CG2246, CG2310, CG2321, CG2519, CG2604, CG2611, CG2614, CG2656, CG2685, CG2691, CG2694, CG2698, CG2701, CG2712, CG2747, CG2765, CG2767, CG2790, CG2794, CG2852, CG2875,
CG2887, CG2889, CG2909, CG2921, CG2924, CG2926, CG2930, CG2931, CG2972, CG2993, CG30001, CG30015, CG30020, CG30022, CG30076, CG3008, CG3009, CG30091, CG30096, CG30100, CG30103, CG30120, CG30122, CG30156, CG30159,
CG30161, CG30183, CG3021, CG30289, CG30291, CG3032, CG30344, CG3038, CG30389, CG30392, CG30394, CG3040, CG30414, CG30423, CG30427, CG30428, CG3045, CG30466, CG30467, CG30484, CG3061, CG3085, CG31021, CG31036, CG31038,
CG3104, CG31041, CG31064, CG3107, CG31075, CG31098, CG31100, CG31109, CG31125, CG31126, CG31141, CG31195, CG31211, CG31223, CG31224, CG31229, CG31259, CG31278, CG31279, CG31301, CG31337, CG31342, CG31344, CG31381, CG31457,
CG31493, CG31510, CG31516, CG31522, CG31523, CG31550, CG3156, CG31626, CG31637, CG31643, CG3165, CG31650, CG31674, CG31678, CG3168, CG31688, CG31689, CG31715, CG31717, CG31729, CG31743, CG31759, CG31776, CG31793, CG31798,
CG31800, CG31810, CG31915, CG31928, CG31957, CG31974, CG3198, CG31998, CG32017, CG32022, CG32066, CG32069, CG32104, CG32107, CG32115, CG32147, CG32195, CG32221, CG3223, CG32243, CG32249, CG3225, CG3226, CG32262, CG32263,
CG32264, CG32301, CG32344, CG32365, CG32369, CG32407, CG32409, CG32425, CG32428, CG32436, CG32452, CG32473, CG32486, CG3251, CG3253, CG32533, CG32573, CG32579, CG32625, CG32638, CG32647, CG32679, CG32700, CG32767, CG32795,
CG3281, CG32812, CG32814, CG32832, CG3294, CG33017, CG33062, CG3308, CG33090, CG33095, CG33096, CG33111, CG33144, CG33155, CG33169, CG33170, CG33177, CG33203, CG33217, CG33228, CG33230, CG33272, CG33281, CG33303, CG33307,
CG33331, CG33332, CG3337, CG33453, CG33465, CG33493, CG33494, CG33523, CG3358, CG33626, CG33632, CG33635, CG33672, CG33679, CG3368, CG3376, CG33791, CG33792, CG33932, CG33941, CG33958, CG33969, CG33981, CG33995, CG34001,
CG34005, CG34015, CG34033, CG34054, CG3407, CG3408, CG34126, CG34132, CG34133, CG34136, CG34150, CG34183, CG34199, CG34203, CG34228, CG34231, CG34232, CG34253, CG34284, CG34288, CG34290, CG34299, CG3430, CG34308, CG34310,
CG34313, CG34315, CG34334, CG34345, CG34347, CG34348, CG34355, CG3436, CG3437, CG34376, CG34386, CG34417, CG34447, CG34459, CG3448, CG3457, CG3500, CG3505, CG3520, CG3529, CG3548, CG3552, CG3556, CG3587, CG3589,
CG3594, CG3609, CG3618, CG3625, CG3626, CG3631, CG3632, CG3634, CG3638, CG3651, CG3655, CG3663, CG3698, CG3702, CG3703, CG3726, CG3735, CG3744, CG3760, CG3776, CG3777, CG3792, CG3793, CG3808, CG3815,
CG3817, CG3829, CG3847, CG3857, CG3894, CG3902, CG3909, CG3918, CG3961, CG40045, CG40191, CG4022, CG40228, CG4049, CG4074, CG4080, CG4101, CG41099, CG41128, CG4119, CG41378, CG4174, CG4186, CG4210, CG42232,
CG42233, CG42238, CG42239, CG42245, CG42258, CG42260, CG4230, CG42306, CG42327, CG42331, CG42336, CG42340, CG42342, CG42353, CG42360, CG42361, CG42371, CG42372, CG42374, CG42379, CG4238, CG42380, CG42381, CG4239, CG42391,
CG42394, CG42488, CG42495, CG42512, CG42518, CG42526, CG42535, CG42536, CG42542, CG42568, CG4259, CG42613, CG42637, CG42674, CG42676, CG42680, CG4269, CG42699, CG42711, CG42714, CG42724, CG42726, CG42727, CG42740, CG42747,
CG42788, CG42806, CG42810, CG42813, CG4282, CG42832, CG42837, CG4286, CG4291, CG4293, CG4294, CG43062, CG43072, CG43078, CG43163, CG4318, CG43191, CG43229, CG43273, CG43293, CG4332, CG43346, CG43367, CG4338, CG4360,
CG43658, CG43737, CG43739, CG43844, CG43867, CG43886, CG44000, CG44001, CG44002, CG44088, CG44194, CG4424, CG44286, CG4440, CG4452, CG4476, CG44774, CG4496, CG4497, CG4502, CG45049, CG45060, CG45069, CG45085, CG45086,
CG45087, CG45100, CG4511, CG45218, CG4537, CG4553, CG4554, CG4565, CG4592, CG4593, CG4596, CG4598, CG4610, CG4612, CG4615, CG4619, CG4622, CG4627, CG4629, CG46303, CG46306, CG46309, CG46311, CG46312, CG46319,
CG46321, CG46339, CG4645, CG4658, CG4678, CG4679, CG4707, CG4743, CG4751, CG4766, CG4768, CG4806, CG4820, CG4829, CG4839, CG4853, CG4854, CG4860, CG4882, CG4884, CG4887, CG4896, CG4927, CG4949, CG4951,
CG4968, CG4970, CG4975, CG4984, CG4991, CG5004, CG5013, CG5021, CG5026, CG5033, CG5056, CG5068, CG5087, CG5098, CG5104, CG5112, CG5114, CG5116, CG5131, CG5149, CG5180, CG5181, CG5196, CG5199, CG5214,
CG5235, CG5250, CG5262, CG5273, CG5276, CG5290, CG5292, CG5323, CG5327, CG5339, CG5346, CG5359, CG5388, CG5390, CG5399, CG5412, CG5439, CG5445, CG5446, CG5447, CG5455, CG5478, CG5504, CG5510, CG5515,
CG5521, CG5532, CG5535, CG5543, CG5554, CG5555, CG5569, CG5592, CG5611, CG5646, CG5653, CG5664, CG5674, CG5676, CG5704, CG5707, CG5708, CG5715, CG5721, CG5726, CG5757, CG5758, CG5767, CG5787, CG5793,
CG5805, CG5808, CG5815, CG5846, CG5861, CG5877, CG5880, CG5885, CG5886, CG5913, CG5916, CG5946, CG5953, CG5958, CG5973, CG5989, CG6006, CG6023, CG6028, CG6040, CG6051, CG6066, CG6073, CG6094, CG6153,
CG6154, CG6171, CG6230, CG6236, CG6254, CG6282, CG6287, CG6294, CG6299, CG6310, CG6324, CG6325, CG6329, CG6330, CG6340, CG6409, CG6418, CG6420, CG6424, CG6425, CG6428, CG6443, CG6465, CG6470, CG6479,
CG6511, CG6550, CG6565, CG6567, CG6574, CG6583, CG6607, CG6610, CG6621, CG6638, CG6650, CG6654, CG6656, CG6664, CG6685, CG6693, CG6695, CG6700, CG6707, CG6726, CG6729, CG6761, CG6766, CG6788, CG6791,
CG6833, CG6847, CG6878, CG6885, CG6891, CG6923, CG6928, CG6951, CG6959, CG6961, CG6966, CG6983, CG6984, CG7006, CG7029, CG7044, CG7049, CG7065, CG7110, CG7115, CG7120, CG7130, CG7133, CG7137, CG7148,
CG7156, CG7182, CG7183, CG7215, CG7218, CG7227, CG7231, CG7255, CG7272, CG7322, CG7326, CG7328, CG7341, CG7369, CG7376, CG7379, CG7382, CG7386, CG7394, CG7408, CG7430, CG7457, CG7460, CG7483, CG7484,
CG7506, CG7509, CG7518, CG7523, CG7530, CG7536, CG7544, CG7546, CG7564, CG7565, CG7600, CG7632, CG7639, CG7646, CG7650, CG7655, CG7656, CG7685, CG7692, CG7694, CG7706, CG7707, CG7728, CG7737, CG7741,
CG7744, CG7747, CG7755, CG7800, CG7872, CG7878, CG7879, CG7881, CG7889, CG7903, CG7914, CG7920, CG7943, CG7963, CG7966, CG7970, CG7987, CG7988, CG7991, CG7997, CG8001, CG8003, CG8010, CG8026, CG8036,
CG8046, CG8064, CG8066, CG8079, CG8089, CG8093, CG8097, CG8132, CG8135, CG8152, CG8155, CG8173, CG8176, CG8180, CG8187, CG8188, CG8195, CG8202, CG8204, CG8206, CG8249, CG8281, CG8292, CG8298, CG8306,
CG8312, CG8314, CG8321, CG8323, CG8366, CG8388, CG8389, CG8401, CG8405, CG8414, CG8419, CG8441, CG8468, CG8478, CG8490, CG8500, CG8516, CG8520, CG8526, CG8545, CG8547, CG8569, CG8578, CG8611, CG8613,
CG8617, CG8635, CG8642, CG8668, CG8671, CG8673, CG8675, CG8677, CG8765, CG8778, CG8788, CG8814, CG8818, CG8833, CG8834, CG8837, CG8839, CG8841, CG8861, CG8892, CG8924, CG8927, CG8929, CG8950, CG9003,
CG9004, CG9008, CG9018, CG9030, CG9044, CG9062, CG9067, CG9068, CG9084, CG9114, CG9117, CG9135, CG9147, CG9150, CG9154, CG9166, CG9171, CG9175, CG9205, CG9213, CG9215, CG9281, CG9300, CG9302, CG9304,
CG9328, CG9331, CG9344, CG9346, CG9356, CG9360, CG9380, CG9393, CG9399, CG9410, CG9436, CG9467, CG9547, CG9577, CG9588, CG9590, CG9609, CG9626, CG9630, CG9641, CG9643, CG9662, CG9667, CG9674, CG9727,
CG9752, CG9775, CG9776, CG9784, CG9795, CG9799, CG9801, CG9839, CG9849, CG9853, CG9875, CG9886, CG9902, CG9915, CG9917, CG9922, CG9932, CG9945, CG9988, CG9992, Charon, Chc, Chchd2, Chchd3, Chd3,
CheA56a, CheB42c, CheB93a, CheB93b, cher, chico, chif, chinmo, CHKov1, ChLD3, chm, Chmp1, CHMP2B, chn, Chpf, Chrac-14, Chrac-16, chrb, Chro, Cht2, ci, Ciao1, CIAPIN1, cib, cic,
cindr, Cip4, Cirl, Cisd2, ck, Cka, CkIalpha, CkIIalpha, CkIIalpha-i1, CkIIbeta, ckn, Cks30A, Cks85A, cl, Clamp, Claspin, Clbn, Clc, ClC-b, ClC-c, Clic, CLIP-190, Cln7, ClpP, CLS,
clu, cmb, cmet, Cmpk, Cmtr1, Cnb, CNBP, cnc, cni, cnn, cno, Cnot4, Coa7, Cog2, colt, Cont, conu, conv, Coq2, Coq6, cora, coro, corolla, cort, Cortactin,
corto, cos, Cox17, COX4, COX5A, COX5B, COX6B, COX7A, COX7AL2, COX7C, COX8, Cp190, cpa, cpb, Cpes, Cph, cpo, Cpr, Cpr60D, Cpsf100, Cpsf160, Cpsf73, CPT2, CR18217, CR33221,
CR33222, CR33318, CR33319, CR40190, CR43142, CR43158, CR43361, CR43670, CR43671, CR44383, CR45315, crb, crc, CrebA, CrebB, CREG, Creld, CRIF, crim, Crk, crm, croc, crok, crol, crp,
Crtc, Cse1, Csk, CSN3, CSN5, CSN6, CSN7, CSN8, Csp, CstF50, CstF64, csul, csw, ct, cta, CTCF, CtIP, Ctl2, Ctns, ctp, Ctr1B, ctrip, CtsB, CtsF, CtsL4,
cu, Cubn2, cue, cuff, Cul2, Cul3, Cul5, Cul6, cup, cutlet, cv-2, cv-c, cv-d, cyc, CycA, CycB, CycB3, CycC, CycD, CycE, CycG, CycK, CycT, CycY, Cyfip,
CYLD, Cyp1, Cyp12b2, Cyp12c1, cyp33, Cyp40, Cyp4e2, Cyp6a16, Cyp6a17, Cyp6a20, Cyp6a9, Cyp6t1, Cyp6v1, Cyp9f3, cype, Cypl, cyr, CysRS, cyst, Cyt-b5, Cyt-c-p, Cyt-c1, D1, D12, D19A,
D19B, D2hgdh, d4, da, DAAM, dachs, Dad, daed, dally, Dap160, daw, Daxx, dbo, Dbp80, dbr, DCAF12, dco, DCP1, DCP2, Dcps, Dcr-2, DCTN1-p150, DCTN3-p24, DCTN5-p25, Dd,
Ddrgk1, Ddx1, Deaf1, Dek, del, Den1, Der-1, Dera, Desat1, Dfd, Dg, Dgkepsilon, dgo, Dgp-1, dgrn, dgt1, dgt3, dgt5, Dh44, Dhc36C, Dhc64C, dhd, Dhdds, Dhpr, Dhps,
Dhx15, dia, Diap1, Diap2, Dic1, Diedel, Dif, dikar, Dim1, Dip-C, DIP1, DIP2, Dis3, disco-r, disp, dj-1beta, dl, Dlc90F, Dlg5, Dlic, Dlip2, Dlip3, Dlish, Dll, dlp,
dlt, dmpd, dmrt93B, dmt, Dmtn, DnaJ-1, DnaJ-60, DnaJ-H, DNAlig1, dnc, dnk, dnt, Doa, dob, Doc1, Doc2, Doc3, dod, Dok, Dolk, dom, dome, dop, dor, Dora,
Dp, Dp1, Dpck, DPCoAC, Dph1, Dph2, Dph3, Dph4, Dpm1, Dpm2, Dpm3, DppIII, dpr14, dpr18, dpr19, dpr2, Dr, Drak, Drat, dre4, Dredd, Dref, Drep2, Drgx, Drice,
drk, drm, drn, Droj2, Dronc, drongo, Drp1, drpr, Dscam1, dsd, Dsp1, dsx, dtn, Dtwd2, Duba, DUBAI, dup, Dus1, Dus3, dUTPase, dwg, Dyb, Dyrk2, Dyrk3, Dyro,
E(bx), E(Pc), e(r), E(spl)m3-HLH, E(spl)mbeta-HLH, E(var)3-9, e(y)3, E2f1, E2f2, E5, ea, Eaf, Eaf6, eag, eas, east, Eato, ebd1, ebi, ec, ecd, Echs1, eco, EcR, ECSIT,
ed, Edem1, edl, EDTP, eEF1alpha1, eEF1beta, eEF1delta, eEF1gamma, eEF2, eEF5, eff, Efr, Egfr, egg, egh, egl, Eglp1, egr, Eh, Ehbp1, eIF1, eIF1A, eIF2A, eIF2alpha, eIF2Balpha,
eIF2Bbeta, eIF2Bdelta, eIF2Bepsilon, eIF3a, eIF3b, eIF3c, eIF3d1, eIF3f1, eIF3h, eIF3k, eIF3l, eIF3m, eIF4A, eIF4B, eIF4E1, eIF4E6, eIF4EHP, eIF4G1, eIF4G2, eIF4H1, eIF5, eIF5B, eIF6, Eip63E, Eip74EF,
Eip75B, Eip78C, elB, elm, EloB, Elp1, Elp2, Elp3, Elp4, Elp6, ema, emb, EMC1, EMC10, EMC2B, EMC4, EMC6, EMC8-9, emp, EMRE, ems, en, ena, EndoA, EndoB,
EndoGI, endos, enok, Enoph, ens, Ent1, Eo, Eogt, Epg5, Eph, Ephrin, Epp, epsilonCOP, Ercc1, eRF1, eRF3, erm, Ero1L, ERp44, ERp60, ERR, esc, Esyt2, Ets96B, Ets97D,
Evi5, ewg, exd, exex, Exn, Exo84, exu, ey, eyg, fab1, fabp, faf, Faf2, Fak, fal, FAM21, Fam92, Fancd2, Fancm, Fas1, FASN1, fat-spondin, Fatp1, fax, FBgn0001974,
FBgn0003888, FBgn0004364, FBgn0010812, FBgn0014002, FBgn0015393, FBgn0021818, FBgn0025687, FBgn0026370, FBgn0028974, FBgn0029082, FBgn0029899, FBgn0030170, FBgn0031821, FBgn0032361, FBgn0032906, FBgn0033356, FBgn0033465, FBgn0034496, FBgn0035707, FBgn0035987, FBgn0036998, FBgn0037636, FBgn0038035, FBgn0038341, FBgn0038421,
FBgn0038639, FBgn0039177, FBgn0039450, FBgn0039959, FBgn0040813, FBgn0044510, FBgn0050456, FBgn0051713, FBgn0052226, FBgn0053199, FBgn0058178, FBgn0082953, FBgn0083984, FBgn0086047, FBgn0086081, FBgn0086082, FBgn0259700, FBgn0259704, FBgn0259705, FBgn0259979, FBgn0260441, FBgn0261014, FBgn0261353, FBgn0261381, FBgn0262511,
FBgn0263039, FBgn0263740, FBgn0263755, FBgn0265182, FBgn0265185, FBgn0265186, FBgn0265189, FBgn0265190, FBgn0265193, FBgn0265434, FBgn0265988, FBgn0266452, FBgn0267727, FBgn0284250, fbp, Fbw5, FBXO11, Fbxo42, fd96Cb, Fdh, fdl, Fdx2, FeCH, Fem-1, Fen1,
fend, feo, FER, Fer3, Fgop2, Fhos, Fib, Fibp, Fic, fidipidine, Fign, Fim, fipi, Fis1, Fit1, Fit2, Fitm, Fkbp12, Fkbp39, Fkbp59, fl(2)d, Flad1, FLASH, flfl, fliI,
fln, flw, fmt, fng, Fnta, foi, fok, for, FoxK, foxo, fra, fray, FRG1, frj, Frl, frtz, fru, fry, fs(1)h, fs(1)K10, fs(1)N, fs(1)Yb, Fs(2)Ket, fs(2)ltoPP43, fsd

Factor: Mlf (Myelodysplasia/myeloid leukemia factor)
